Organism: Mus musculus
Source: miEAA, NPInter mature

microRNAs (10):
- mmu-miR-296-5p
- mmu-miR-320-3p
- mmu-miR-325-3p
- mmu-miR-340-5p
- mmu-miR-381-3p
- mmu-miR-539-3p
- mmu-miR-5624-3p
- mmu-miR-6339
- mmu-miR-6540-5p
- mmu-miR-708-5p

microRNA set: NONMMUG020038
